BL404 (RAD9A)
Homo sapiens, Harmonizome dataset NURSA Protein Complexes

Set type: protein complex
Association: protein-protein complex associations by identification of protein in complex recovered using IP-MS
Measurement: protein complex by immuno-precipitation followed by mass spectrometry

Genes (18):
- RUVBL2 (RuvB like AAA ATPase 2)
- RAD1 (RAD1 checkpoint DNA exonuclease)
- TUBB4B (tubulin beta 4B class IVb)
- PCBP1 (poly(rC) binding protein 1)
- PFKFB1 (6-phosphofructo-2-kinase/fructose-2,6-biphosphatase 1)
- DSP (desmoplakin)
- CCDC106 (coiled-coil domain containing 106)
- EXOSC4 (exosome component 4)
- LGALS7B (galectin 7B)
- PUM1 (pumilio RNA binding family member 1)
- FHL3 (four and a half LIM domains 3)
- ACTB (actin beta)
- HSPB1 (heat shock protein family B (small) member 1)
- PCMT1 (protein-L-isoaspartate (D-aspartate) O-methyltransferase)
- RFC4 (replication factor C subunit 4)
- EEF1A1 (eukaryotic translation elongation factor 1 alpha 1)
- TUBA1C (tubulin alpha 1c)
- RFC2 (replication factor C subunit 2)
